# GO0004515 nicotinate nucleotide adenylyltransferase activity

Organism: Homo sapiens
Source: miEAA, miRWalk GO mature

microRNAs (13):
hsa-miR-30a-5p, hsa-miR-125b-5p, hsa-let-7c-3p, hsa-miR-122-5p, hsa-miR-203a-3p, hsa-let-7b-5p, hsa-miR-149-5p, hsa-miR-29a-3p, hsa-miR-342-3p, hsa-miR-615-3p, hsa-miR-9-5p, hsa-miR-124-3p, hsa-miR-484
